4,4'-METHYLENEBIS(2-CHLOROANILINE) CTD 00006314
Homo sapiens, Enrichr library DSigDB

Set type: genes related to a drug: targets, kinase assay hits, perturbation signatures and literature links
Resource: http://tanlab.ucdenver.edu/DSigDB/DSigDBv1.0/

Genes (11):
- AHR (aryl hydrocarbon receptor)
- AR (androgen receptor)
- CYP19A1 (cytochrome P450 family 19 subfamily A member 1)
- CYP2A6 (cytochrome P450 family 2 subfamily A member 6)
- CYP3A4 (cytochrome P450 family 3 subfamily A member 4)
- ESR1 (estrogen receptor 1)
- MPO (myeloperoxidase)
- NR3C1 (nuclear receptor subfamily 3 group C member 1)
- PPARG (peroxisome proliferator activated receptor gamma)
- PTGS1 (prostaglandin-endoperoxide synthase 1)
- PTGS2 (prostaglandin-endoperoxide synthase 2)
